microRNA set: GO0006122 mitochondrial electron transport ubiquinol to cytochrome c
Species: Mus musculus
Database: miEAA, miRWalk GO mature

microRNAs (9):
- mmu-mir-132
- mmu-miR-132-3p
- mmu-miR-136-5p
- mmu-miR-149-5p
- mmu-miR-223-3p
- mmu-miR-30e-5p
- mmu-miR-324-3p
- mmu-miR-362-5p
- mmu-miR-7b-5p
